GO term: glucosidase II complex
Species: Homo sapiens
Database: Gene Ontology annotations
Description: A heterodimeric complex that catalyzes the trimming of glucose residues from N-linked core glycans on newly synthesized glycoproteins.
Identifier: GO:0017177
Parent terms: is a endoplasmic reticulum protein-containing complex; is a glucosidase complex
Aspect: cellular component
Evidence codes: IBA biological aspect of ancestor; IDA direct assay; IEA electronic annotation; IPI physical interaction

Genes annotated directly (2):
- PRKCSH (PRKCSH beta subunit of glucosidase II): part of, IDA PMID:10929008; IPI PMID:10929008; IBA; IEA
- GANAB (glucosidase II alpha subunit): part of, IDA PMID:10929008; IPI PMID:10929008; IBA; IEA
